Compound: ANTHRALIN
Species: Homo sapiens
Database: Probes & Drugs

Targets (21):
- ALDH1A1 (aldehyde dehydrogenase 1 family member A1): biochemical pActivity 4.51
- ALOX15 (arachidonate 15-lipoxygenase): biochemical pActivity 5.5
- ALOX5 (arachidonate 5-lipoxygenase): biochemical pActivity 5.16
- CYP3A4 (cytochrome P450 family 3 subfamily A member 4): biochemical pActivity 4.6
- HPN (hepsin): biochemical pActivity 6.64
- HRH3 (histamine receptor H3): biochemical pActivity 4.54
- HSD17B10 (hydroxysteroid 17-beta dehydrogenase 10): biochemical pActivity 4.5
- KDR (kinase insert domain receptor): biochemical pActivity 5.21
- KMT2A (lysine methyltransferase 2A): biochemical pActivity 5.6
- KRT12 (keratin 12): antagonist
- KRT2 (keratin 2): antagonist
- L3MBTL1 (L3MBTL histone methyl-lysine binding protein 1): biochemical pActivity 5.85
- MAPK8IP1 (mitogen-activated protein kinase 8 interacting protein 1): agonist
- MAPT (microtubule associated protein tau): biochemical pActivity 4.9
- MEN1 (menin 1): biochemical pActivity 5.6
- PDE4A (phosphodiesterase 4A): biochemical pActivity 6.58
- PTGS1 (prostaglandin-endoperoxide synthase 1): biochemical pActivity 5.46
- SIRT5 (sirtuin 5): biochemical pActivity 7.0
- THRB (thyroid hormone receptor beta): biochemical pActivity 4.45
- TSHR (thyroid stimulating hormone receptor): biochemical pActivity 4.4
- USP2 (ubiquitin specific peptidase 2): biochemical pActivity 4.6
